# 2nd branchial groove ectoderm

Organism: Mus musculus
Source: Alliance of Genome Resources curated wild-type expression
Aspect: anatomical structure

Genes expressed here (10):
- Bmp4 (bone morphogenetic protein 4): (TS17, RNA in situ) PMID:15680353
- Cdkn1a (cyclin dependent kinase inhibitor 1A): (TS17, immunohistochemistry) PMID:37345578
- Fgf8 (fibroblast growth factor 8): (TS15, RNA in situ) PMID:7768185; (TS14, RNA in situ) PMID:24650709
- Foxi3 (forkhead box I3): (TS15, RNA in situ) PMID:24650709; (TS14, RNA in situ) PMID:24650709
- Hes6 (hairy and enhancer of split 6): (TS17, RNA in situ) PMID:11044617
- Mki67 (antigen identified by monoclonal antibody Ki 67): (TS17, immunohistochemistry) PMID:37345578
- Nkx2-3 (NK2 homeobox 3): (TS15, RNA in situ) PMID:9142493
- Osr1 (odd-skipped related transcription factor 1): (TS17, RNA in situ) PMID:10473132
- Prrx2 (paired related homeobox 2): (TS19, knock-in reporter) PMID:9729491; (TS15, knock-in reporter) PMID:9729491
- Sfrp2 (secreted frizzled-related protein 2): (TS17, RNA in situ) PMID:9739103

Identifier: EMAPA:16397
Parent terms: is a branchial groove ectoderm; part of 2nd branchial groove
